Organism: Homo sapiens
Source: Enrichr library Rummagene signatures
Set type: gene sets mined from supplementary tables of open-access papers
Resource: https://rummagene.com/

Labelled down (28):
- ADNP (activity dependent neuroprotector homeobox)
- ARHGAP32 (Rho GTPase activating protein 32)
- ASH1L (ASH1 like histone lysine methyltransferase)
- CDKL5 (cyclin dependent kinase like 5)
- CHD2 (chromodomain helicase DNA binding protein 2)
- CHD8 (chromodomain helicase DNA binding protein 8)
- DOCK8 (dedicator of cytokinesis 8)
- DSCAM (DS cell adhesion molecule)
- DYRK1A (dual specificity tyrosine phosphorylation regulated kinase 1A)
- GIGYF2 (GRB10 interacting GYF protein 2)
- GRIN2B (glutamate ionotropic receptor NMDA type subunit 2B)
- ITPR1 (inositol 1,4,5-trisphosphate receptor type 1)
- MECP2 (methyl-CpG binding protein 2)
- MED13L (mediator complex subunit 13L)
- MYT1L (myelin transcription factor 1 like)
- NCKAP1 (NCK associated protein 1)
- NCOR1 (nuclear receptor corepressor 1)
- PHIP (PHIP subunit of CUL4-Ring ligase complex)
- POGZ (pogo transposable element derived with ZNF domain)
- RIMS1 (regulating synaptic membrane exocytosis 1)
- SCN2A (sodium voltage-gated channel alpha subunit 2)
- SHANK1 (SH3 and multiple ankyrin repeat domains 1)
- STXBP1 (syntaxin binding protein 1)
- SYNGAP1 (synaptic Ras GTPase activating protein 1)
- TRIP12 (thyroid hormone receptor interactor 12)
- TSC2 (TSC complex subunit 2)
- WDFY3 (WD repeat and FYVE domain containing 3)
- ZNF292 (zinc finger protein 292)

Gene set: PMC5105161-ncomms13316-s6.xlsx-Supplementary Data 5-Supplementary Data 5 Validated Rare Missense Variants With CADD Score 30 In The 29 Genes With DN Mutation S Identified In ACGC
Study: PMC5105161
